# PMC7448411 F1

Organism: Homo sapiens
Source: Enrichr library PFOCR Pathways 2023
Set type: genes read from a pathway figure of a published paper
Resource: https://pfocr.wikipathways.org/

Genes (18):
APC, CDH1, CDH2, FRAT1, GSK3B, LHX2, LRP5, LRP6, MET, MITF, MMP2, MMP27, SFRP1, STAT3, TWIST1, WNT1, YWHAZ, ZEB1

Study: PMC7448411
